Disease: X-linked intellectual disability-cerebellar hypoplasia-spondylo-epiphyseal dysplasia syndrome
Species: Homo sapiens
Database: Orphanet rare diseases and associated genes
Description: A rare genetic multiple congenital anomalies/dysmorphic syndrome characterized by global developmental delay, intellectual disability, growth retardation, hypotonia, cerebellar symptoms such as ataxia, spondyloepiphyseal dysplasia, and dysmorphic craniofacial features (including microcephaly, dolichocephaly, prominent ears, epicanthus, broad nasal bridge, long and flat philtrum, or small mouth). Additional reported manifestations are epilepsy, retinitis pigmentosa, and urogenital abnormalities, among others. Brain imaging may show cerebellar hypoplasia.
Identifier: ORPHA:459070
Parent terms: is a Syndrome with a cerebellar malformation as a major feature; is a Spondyloepiphyseal dysplasia and spondyloepimetaphyseal dysplasia; is a Multiple congenital anomalies/dysmorphic syndrome-intellectual disability; is a Genetic syndrome with a cerebellar malformation as a major feature; is a Genetic multiple congenital anomalies/dysmorphic syndrome-intellectual disability

Associated genes (1):
- RPL10 (ribosomal protein L10): disease-causing germline mutation(s), PMID:26290468
